Organism: Homo sapiens
Source: MSigDB 2026.2.Hs, GO biological process

Members (72):
ANAPC11, ANAPC15, ANAPC5, ANAPC7, APC, ATM, AURKB, AURKC, BIRC5, BUB1, BUB1B, BUB3, CCNB1, CDC16, CDC20, CDC23, CDCA8, CDK5RAP2, CENPF, CUL3, DIS3L2, DLGAP5, DUSP1, DYNC1H1, DYNC1I1,
DYNC1I2, DYNC1LI1, DYNLL1, DYNLL2, DYNLRB1, DYNLRB2, DYNLT1, DYNLT3, ESPL1, FBXO5, GEN1, HASPIN, IK, INCENP, KLHL22, KNL1, KNTC1, LCMT1, MAD1L1, MAD2L1, MAD2L1BP, MAD2L2, NCAPH2, NDC80, NSMCE2,
NUF2, PLK1, PRAP1, PRP4K, RAD21, RB1, SKA1, SKA3, SPC24, SPC25, SPDL1, TEX14, TPR, TRIP13, TTK, UBE2C, USP44, XRCC3, ZNF207, ZW10, ZWILCH, ZWINT

Gene set: GOBP_MITOTIC_SISTER_CHROMATID_SEPARATION
mitotic sister chromatid separation
Exact source: GO:0051306
